# Polymyalgia Rheumatica

Organism: Homo sapiens
Source: DisGeNET, all sources
Class: Disease or Syndrome

Score 0.1 to 0.3 (1):
- HLA-DRB1 (major histocompatibility complex, class II, DR beta 1)

Score below 0.1, mostly text-mined (50):
CRP, IL6, SMUG1, RBM45, CCL5, ACR, ICAM1, IFNG, IL6R, IL10, GCA, HLA-DQA1, IL1RN, TNF, ALB, ANGPT2, CCR5, CRH, ESR1, HLA-A, HLA-DQB1, IL1A, IL1B, IL2RA, IL4,
ISG20, KRT15, MBL2, MX1, NFKB1, NOS3, PDCD1, PIK3CA, PIK3CB, PIK3CD, PIK3CG, PTX3, RHCE, TLR4, TRAF6, IL32, TSBP1, KLRK1, PTPN22, CD274, MBL3P, SOST, FIP1L1, WG, KLRC4-KLRK1

UMLS: C0032533
